Organism: Xenopus tropicalis
Source: Alliance of Genome Resources disease annotations
Further genes annotated only to more specific terms: 403
Evidence codes: IEA electronic annotation

Associated genes (376):
- 42sp50: implicated via orthology, IEA based on TEF2 (Sce)
- abat: implicated via orthology, IEA based on Abat (Rno)
- abcc2: implicated via orthology, IEA based on Abcc2 (Rno)
- ache: implicated via orthology, IEA based on ACHE (Hsa)
- actb: marker via orthology, IEA based on Actb (Rno)
- adamts1: marker via orthology, IEA based on Adamts1 (Rno)
- ago1: implicated via orthology, IEA based on AGO1 (Hsa)
- aif1l: marker via orthology, IEA based on Aif1 (Rno)
- alad: marker via orthology, IEA based on Alad (Rno)
- aldh5a1 (aldehyde dehydrogenase 5 family member A1): implicated via orthology, IEA based on Aldh5a1 (Mmu)
- aldh7a1: implicated via orthology, IEA based on aldh7a1 (Dre)
- alg14 (ALG14, UDP-N-acetylglucosaminyltransferase subunit): implicated via orthology, IEA based on ALG14 (Hsa)
- ank1: implicated via orthology, IEA based on Ank2 (Dme)
- ank2: implicated via orthology, IEA based on Ank2 (Dme)
- ank3: implicated via orthology, IEA based on Ank2 (Dme)
- ankh (ANKH inorganic pyrophosphate transport regulator): marker via orthology, IEA based on Ankh (Rno)
- apaf1: implicated via orthology, IEA based on Apaf1 (Rno)
- apex1: marker via orthology, IEA based on Apex1 (Rno)
- app: implicated via orthology, IEA based on APP (Hsa)
- arc: marker via orthology, IEA based on Arc (Rno)
- arfgef1: implicated via orthology, IEA based on ARFGEF1 (Hsa)
- arnt2: implicated via orthology, IEA based on ARNT2 (Hsa)
- arx: implicated via orthology, IEA based on arxa (Dre)
- atn1: implicated via orthology, IEA based on ATN1 (Hsa)
- atp12al: implicated via orthology, IEA based on Atpα (Dme)
- atp1a1: implicated via orthology, IEA based on Atpα (Dme)
- atp1a2: implicated via orthology, IEA based on Atpα (Dme)
- atp1a3: implicated via orthology, IEA based on ATP1A3 (Hsa), Atpα (Dme)
- atp1b1 (ATPase Na+/K+ transporting subunit beta 1): implicated via orthology, IEA based on nrv2 (Dme)
- atp1b2: implicated via orthology, IEA based on nrv2 (Dme)
- atp1b3: implicated via orthology, IEA based on nrv2 (Dme)
- atp1b4: implicated via orthology, IEA based on nrv2 (Dme)
- atp4a: implicated via orthology, IEA based on Atpα (Dme)
- atp4b: implicated via orthology, IEA based on nrv2 (Dme)
- atp6v0a1: implicated via orthology, IEA based on ATP6V0A1 (Hsa)
- atp6v0c (ATPase, H+ transporting, lysosomal 16kDa, V0 subunit c): implicated via orthology, IEA based on VMA3 (Sce)
- atp6v1b1: implicated via orthology, IEA based on Vha55 (Dme)
- atp6v1b2: implicated via orthology, IEA based on Atp6v1b2 (Mmu), Vha55 (Dme)
- avp: implicated via orthology, IEA based on Avp (Rno)
- bad: marker via orthology, IEA based on Bad (Rno)
- bag3: marker via orthology, IEA based on Bag3 (Rno)
- bche: implicated via orthology, IEA based on BCHE (Hsa)
- bcl2l2: marker via orthology, IEA based on Bcl2l2 (Rno)
- bdkrb2: implicated via orthology, IEA based on Bdkrb2 (Rno)
- bdnf: implicated via orthology, IEA based on Bdnf (Rno)
- becn1: marker via orthology, IEA based on Becn1 (Rno)
- bid: marker via orthology, IEA based on Bid (Rno)
- bmp4: marker via orthology, IEA based on BMP4 (Hsa), Bmp4 (Rno)
- brat1: implicated via orthology, IEA based on BRAT1 (Hsa)
- brd1: marker via orthology, IEA based on Brd1 (Rno)
- bsn: implicated via orthology, IEA based on Bsn (Mmu)
- c1h18orf32: implicated via orthology, IEA based on C18orf32 (Hsa)
- c1qa: implicated via orthology, IEA based on C1qa (Mmu)
- cacna1a (calcium channel, voltage-dependent, P/Q type, alpha 1A subunit): implicated via orthology, IEA based on cac (Dme)
- cacna1e: implicated via orthology, IEA based on cac (Dme)
- cacna2d2: implicated via orthology, IEA based on Cacna2d2 (Mmu)
- camk2d: implicated via orthology, IEA based on Camk2d (Rno)
- capn1: marker via orthology, IEA based on Capn1 (Rno)
- casp1: marker via orthology, IEA based on Casp12 (Rno) | implicated via orthology, IEA based on Casp1 (Rno)
- casp10 (caspase 10): implicated via orthology, IEA based on Casp8 (Rno)
- casp8: implicated via orthology, IEA based on Casp8 (Rno)
- ccdc88a (coiled-coil domain containing 88A): implicated via orthology, IEA based on CCDC88A (Hsa)
- ccl5: marker via orthology, IEA based on Ccl5 (Rno)
- ccnb1.2: marker via orthology, IEA based on Ccnb1 (Rno)
- ccnd1: marker via orthology, IEA based on Ccnd1 (Rno)
- ccr2: implicated via orthology, IEA based on Ccr5 (Rno)
- cdk5: implicated via orthology, IEA based on cdk-5 (Cel)
- cdk5r1 (cyclin-dependent kinase 5, regulatory subunit 1 (p35)): implicated via orthology, IEA based on cdka-1 (Cel)
- cdk5r2: implicated via orthology, IEA based on cdka-1 (Cel)
- cdyl: implicated via orthology, IEA based on Cdyl (Mmu)
- celf2: implicated via orthology, IEA based on celf2 (Dre)
- chd2: implicated via orthology, IEA based on chd2 (Dre)
- chka: implicated via orthology, IEA based on CHKA (Hsa), CKI1 (Sce)
- chkb: implicated via orthology, IEA based on CKI1 (Sce)
- chrna3l: implicated via orthology, IEA based on Chrna3 (Rno)
- cit: implicated via orthology, IEA based on Cit (Rno)
- clcn3: implicated via orthology, IEA based on CLCN3 (Hsa)
- cntnap2 (contactin associated protein 2): implicated via orthology, IEA based on Cntnap2 (Rno)
- cox7a1: implicated via orthology, IEA based on COX7A (Dme)
- cox7a2: implicated via orthology, IEA based on COX7A (Dme)
- cox7a2l: implicated via orthology, IEA based on COX7A (Dme)
- cpsf3: implicated via orthology, IEA based on CPSF3 (Hsa)
- cstb: marker via orthology, IEA based on Cstb (Rno)
- dcx: implicated via orthology, IEA based on Dcx (Rno)
- ddit3: marker via orthology, IEA based on Ddit3 (Rno)
- depdc5: implicated via orthology, IEA based on depdc5 (Dre)
- dhps: implicated via orthology, IEA based on DHPS (Hsa)
- dhx9: implicated via orthology, IEA based on mle (Dme)
- diaph1: implicated via orthology, IEA based on DIAPH1 (Hsa)
- dkk1: implicated via orthology, IEA based on Dkk1 (Rno)
- dll1 (delta-like 1): implicated via orthology, IEA based on DLL1 (Hsa)
- drd2: implicated via orthology, IEA based on DRD2 (Hsa)
- dusp1: marker via orthology, IEA based on Dusp1 (Rno)
- dusp6: marker via orthology, IEA based on Dusp6 (Rno)
- eef1a1: implicated via orthology, IEA based on TEF2 (Sce)
- eef1a1o: implicated via orthology, IEA based on TEF2 (Sce)
- eef1a2: implicated via orthology, IEA based on TEF2 (Sce), eef1a2 (Dre)
- egr1: marker via orthology, IEA based on Egr1 (Rno)
- emc10: implicated via orthology, IEA based on EMC10 (Hsa)
- eml2: implicated via orthology, IEA based on Eml1 (Rno)
- endog (endonuclease G): marker via orthology, IEA based on Endog (Rno)
- epo: implicated via orthology, IEA based on Epo (Rno)
- erbb4: marker via orthology, IEA based on Erbb4 (Rno)
- etnk1: implicated via orthology, IEA based on CKI1 (Sce), eas (Dme)
- exoc7: implicated via orthology, IEA based on EXOC7 (Hsa)
- exoc8: implicated via orthology, IEA based on EXOC8 (Hsa)
- ext2: implicated via orthology, IEA based on EXT2 (Hsa)
- fas: marker via orthology, IEA based on Fas (Rno)
- fcgr1: implicated via orthology, IEA based on FCGR2A (Hsa)
- fcrla: implicated via orthology, IEA based on FCGR2A (Hsa)
- fcrlb (Fc receptor like B): implicated via orthology, IEA based on FCGR2A (Hsa)
- fgfr1: marker via orthology, IEA based on Fgfr1 (Rno)
- flna: marker via orthology, IEA based on FLNA (Hsa)
- fos: marker via orthology, IEA based on Fos (Rno)
- fosl1: marker via orthology, IEA based on Fosl1 (Rno)
- gabbr1: implicated via orthology, IEA based on Gabbr1 (Rno)
- gabrb3: implicated via orthology, IEA based on gabrb3 (Dre)
- gabrd: implicated via orthology, IEA based on unc-49 (Cel)
- gabrp (gamma-aminobutyric acid (GABA) A receptor, pi): implicated via orthology, IEA based on unc-49 (Cel)
- gabrr1: implicated via orthology, IEA based on unc-49 (Cel)
- gabrr3: implicated via orthology, IEA based on unc-49 (Cel)
- gad1: implicated via orthology, IEA based on gad1b (Dre), unc-25 (Cel) | marker via orthology, IEA based on Gad1 (Rno)
- gad1.2: implicated via orthology, IEA based on unc-25 (Cel)
- gad2: marker via orthology, IEA based on Gad2 (Rno) | implicated via orthology, IEA based on Gad2 (Mmu), unc-25 (Cel)
- gap43: marker via orthology, IEA based on Gap43 (Rno)
- gapdh: marker via orthology, IEA based on Gapdh (Rno)
- gdnf: implicated via orthology, IEA based on GDNF (Hsa)
- gja1: marker via orthology, IEA based on Gja1 (Rno)
- gjb2: marker via orthology, IEA based on Gjb6 (Rno)
- glud1: marker via orthology, IEA based on Glud1 (Rno)
- got1: marker via orthology, IEA based on Got1 (Rno)
- got2: marker via orthology, IEA based on Got2 (Rno)
- gria1: implicated via orthology, IEA based on GRIA1 (Hsa) | marker via orthology, IEA based on Gria1 (Rno)
- grik2: implicated via orthology, IEA based on GRIK2 (Hsa)
- grik5: implicated via orthology, IEA based on Grik5 (Rno)
- grin2a: implicated via orthology, IEA based on Nmdar2 (Dme)
- grin2b: marker via orthology, IEA based on Grin2b (Rno) | implicated via orthology, IEA based on Nmdar2 (Dme)
- grin2c: implicated via orthology, IEA based on Nmdar2 (Dme)
- grin2d: implicated via orthology, IEA based on Nmdar2 (Dme)
- grm7: implicated via orthology, IEA based on GRM7 (Hsa)
- hcn1: marker via orthology, IEA based on Hcn1 (Rno)
- hcn2: marker via orthology, IEA based on Hcn2 (Rno)
- hdac2: marker via orthology, IEA based on Hdac2 (Rno)
- hectd4: implicated via orthology, IEA based on HECTD4 (Hsa)
- hes1 (hes family bHLH transcription factor 1): implicated via orthology, IEA based on Hes1 (Rno)
- hrh3: implicated via orthology, IEA based on Hrh3 (Rno)
- hspa5: marker via orthology, IEA based on Hspa5 (Rno)
- ifng: marker via orthology, IEA based on Ifng (Rno)
- il1b: marker via orthology, IEA based on Il1b (Rno)
- il6: marker via orthology, IEA based on Il6 (Rno)
- il6r: marker via orthology, IEA based on Il6r (Rno)
- il6st: marker via orthology, IEA based on Il6st (Rno)
- itga3: implicated via orthology, IEA based on ina-1 (Cel)
- itga6: implicated via orthology, IEA based on ina-1 (Cel)
- itga7: implicated via orthology, IEA based on ina-1 (Cel)
- kalrn: implicated via orthology, IEA based on unc-73 (Cel)
- kcna1 (potassium channel, voltage gated shaker related subfamily A, member 1): implicated via orthology, IEA based on Kcna1 (Mmu), Sh (Dme)
- kcna10: implicated via orthology, IEA based on Sh (Dme)
- kcna2: implicated via orthology, IEA based on Sh (Dme)
- kcna3 (potassium channel, voltage gated shaker related subfamily A, member 3): implicated via orthology, IEA based on Sh (Dme)
- kcna4: implicated via orthology, IEA based on Sh (Dme)
- kcna5: implicated via orthology, IEA based on Sh (Dme)
- kcna6: implicated via orthology, IEA based on Sh (Dme)
- kcna7 (potassium channel, voltage gated shaker related subfamily A, member 7): implicated via orthology, IEA based on Sh (Dme)
- kcnb1: implicated via orthology, IEA based on KCNB1 (Hsa)
- kcnh1: implicated via orthology, IEA based on eag (Dme)
- kcnh2: implicated via orthology, IEA based on sei (Dme)
- kcnh5: implicated via orthology, IEA based on eag (Dme)
- kcnh6: implicated via orthology, IEA based on sei (Dme)
- kcnh7: implicated via orthology, IEA based on sei (Dme)
- kcnj11 (potassium inwardly rectifying channel subfamily J member 11): marker via orthology, IEA based on Kcnj11 (Rno)
- kcnk18: implicated via orthology, IEA based on sand (Dme)
- kcnt1: implicated via orthology, IEA based on SLO2 (Dme)
- kcnt2 (potassium channel, sodium activated subfamily T, member 2): implicated via orthology, IEA based on SLO2 (Dme)
- kcnt2l: implicated via orthology, IEA based on SLO2 (Dme)
- kif27: implicated via orthology, IEA based on Klp3A (Dme)
- kif4a: implicated via orthology, IEA based on Klp3A (Dme)
- kif7: implicated via orthology, IEA based on Klp3A (Dme)
- l1cam: implicated via orthology, IEA based on Nrg (Dme)
- lgi1: implicated via orthology, IEA based on Lgi1 (Rno)
- lnpk: implicated via orthology, IEA based on LNPK (Hsa)
- LOC100486148: implicated via orthology, IEA based on unc-49 (Cel)
- LOC100488106 (peptidyl-prolyl cis-trans isomerase): implicated via orthology, IEA based on Ppia (Rno)
- LOC100490385: marker via orthology, IEA based on Gstp1 (Rno)
- LOC100491227: implicated via orthology, IEA based on Snap25 (Dme)
- LOC100494132: implicated via orthology, IEA based on FCGR2A (Hsa)
- LOC100494223: marker via orthology, IEA based on S100b (Rno)
- LOC100494295: implicated via orthology, IEA based on BCHE (Hsa)
- LOC100494460: implicated via orthology, IEA based on FCGR2A (Hsa)
- LOC100494653: implicated via orthology, IEA based on Klp3A (Dme)
- LOC100496215: implicated via orthology, IEA based on Eaat1 (Dme)
- LOC101730710: marker via orthology, IEA based on Gstp1 (Rno)
- LOC101733063: implicated via orthology, IEA based on unc-73 (Cel)
- LOC101735178: implicated via orthology, IEA based on unc-49 (Cel)
- LOC105946938 (interleukin-1 beta-like): marker via orthology, IEA based on Il1b (Rno)
- LOC116406858: implicated via orthology, IEA based on FCGR2A (Hsa), FCGR3A (Hsa)
- LOC116406860: implicated via orthology, IEA based on FCGR2A (Hsa), FCGR3A (Hsa)
- LOC116410948: implicated via orthology, IEA based on unc-49 (Cel)
- lrp1: implicated via orthology, IEA based on LRP1 (Dme)
- map1b: marker via orthology, IEA based on Map1b (Rno)
- map4k4: implicated via orthology, IEA based on mig-15 (Cel)
- mapt: implicated via orthology, IEA based on Mapt (Rno)
- marcks: marker via orthology, IEA based on Marcks (Rno)
- marcksl1: marker via orthology, IEA based on Marcksl1 (Rno)
- mbd1: marker via orthology, IEA based on Mbd1 (Rno)
- mbd2: marker via orthology, IEA based on Mbd2 (Rno)
- mbd3: marker via orthology, IEA based on Mbd3 (Rno)
- mecp2: marker via orthology, IEA based on Mecp2 (Rno)
- med11: implicated via orthology, IEA based on MED11 (Hsa)
- mib1: implicated via orthology, IEA based on mib1 (Dre)
- mif: implicated via orthology, IEA based on Mif (Rno)
- mink1: implicated via orthology, IEA based on mig-15 (Cel)
- mmp9.2 (matrix metallopeptidase 9 gene 2): marker via orthology, IEA based on MMP9 (Hsa)
- mrps12: implicated via orthology, IEA based on tko (Dme)
- msh2: marker via orthology, IEA based on Msh2 (Rno)
- mt3: marker via orthology, IEA based on Mt3 (Rno)
- mthfs: implicated via orthology, IEA based on MTHFS (Hsa)
- mtor: implicated via orthology, IEA based on MTOR (Hsa)
- nacc1: implicated via orthology, IEA based on NACC1 (Hsa)
- nars1: implicated via orthology, IEA based on NARS1 (Hsa)
- nbea: implicated via orthology, IEA based on NBEA (Hsa)
- ncdn: implicated via orthology, IEA based on NCDN (Hsa)
- nde1: implicated via orthology, IEA based on nud-2 (Cel)
- ndel1: implicated via orthology, IEA based on nud-2 (Cel)
- neurl1: marker via orthology, IEA based on Neurl1 (Rno)
- nf2: marker via orthology, IEA based on Nf2 (Rno)
- nfasc: implicated via orthology, IEA based on Nrg (Dme)
- nfe2l2: implicated via orthology, IEA based on Nfe2l2 (Rno)
- ngfr: marker via orthology, IEA based on Ngfr (Rno)
- nos1: implicated via orthology, IEA based on Nos (Dme)
- nos2: implicated via orthology, IEA based on Nos (Dme), Nos2 (Mmu)
- nos3: implicated via orthology, IEA based on Nos (Dme)
- npy (neuropeptide Y): marker via orthology, IEA based on Npy (Rno)
- npy5r: implicated via orthology, IEA based on NPY5R (Hsa), Npy5r (Rno)
- nqo1: marker via orthology, IEA based on Nqo1 (Rno)
- nr1i2: marker via orthology, IEA based on Nr1i2 (Rno)
- nr3c1: marker via orthology, IEA based on Nr3c1 (Rno)
- nr4a2: marker via orthology, IEA based on Nr4a2 (Rno)
- nrcam: implicated via orthology, IEA based on Nrg (Dme)
- nrg1 (neuregulin 1): marker via orthology, IEA based on Nrg1 (Rno)
- nrk: implicated via orthology, IEA based on mig-15 (Cel)
- nrros: implicated via orthology, IEA based on NRROS (Hsa)
- nsf: implicated via orthology, IEA based on comt (Dme)
- nsrp1: implicated via orthology, IEA based on NSRP1 (Hsa)
- ntrk2: implicated via orthology, IEA based on Ntrk2 (Rno)
- nudc: implicated via orthology, IEA based on nud-1 (Cel)
- nus1: implicated via orthology, IEA based on Tango14 (Dme)
- otud7a: implicated via orthology, IEA based on OTUD7A (Hsa)
- pawr: marker via orthology, IEA based on Pawr (Rno)
- pcsk1: marker via orthology, IEA based on Pcsk1 (Rno)
- pde4a (phosphodiesterase 4A): marker via orthology, IEA based on Pde4a (Rno)
- pdyn: marker via orthology, IEA based on Pdyn (Rno)
- penk: marker via orthology, IEA based on Penk (Rno)
- phf21a: implicated via orthology, IEA based on PHF21A (Hsa)
- pi4k2a: implicated via orthology, IEA based on PI4K2A (Hsa)
- piga (phosphatidylinositol glycan anchor biosynthesis class A): implicated via orthology, IEA based on PIGA (Hsa)
- pigh: implicated via orthology, IEA based on PIGH (Hsa)
- pigm (phosphatidylinositol glycan anchor biosynthesis class M): implicated via orthology, IEA based on PIGM (Hsa)
- pigu: implicated via orthology, IEA based on PIGU (Hsa)
- pld1 (phospholipase D1): marker via orthology, IEA based on Pld1 (Rno)
- pld2: marker via orthology, IEA based on Pld2 (Rno)
- plp1: implicated via orthology, IEA based on Plp1 (Rno)
- pnpo (pyridoxamine 5'-phosphate oxidase): implicated via orthology, IEA based on pnpo (Dre)
- polg (polymerase (DNA) gamma, catalytic subunit): implicated via orthology, IEA based on POLG (Hsa)
- ppfibp1: implicated via orthology, IEA based on PPFIBP1 (Hsa)
- ppia (peptidylprolyl isomerase A (cyclophilin A)): implicated via orthology, IEA based on Ppia (Rno)
- prickle1: implicated via orthology, IEA based on pk (Dme) | marker via orthology, IEA based on Prickle1 (Rno)
- prickle2: implicated via orthology, IEA based on pk (Dme)
- prkg1: implicated via orthology, IEA based on for (Dme)
- ptgs2: marker via orthology, IEA based on Ptgs2 (Rno)
- ptn: marker via orthology, IEA based on Ptn (Rno)
- ptpn23: implicated via orthology, IEA based on PTPN23 (Hsa)
- ptprz1: marker via orthology, IEA based on Ptprz1 (Rno)
- pum1: implicated via orthology, IEA based on PUM1 (Hsa)
- qars1: implicated via orthology, IEA based on QARS1 (Hsa)
- rab3a: implicated via orthology, IEA based on rab-3 (Cel)
- rab3b: implicated via orthology, IEA based on rab-3 (Cel)
- rab3c: implicated via orthology, IEA based on rab-3 (Cel)
- rab3d: implicated via orthology, IEA based on rab-3 (Cel)
- rac2 (Rac family small GTPase 2): implicated via orthology, IEA based on ced-10 (Cel)
- rasgrf1: marker via orthology, IEA based on Rasgrf1 (Rno)
- rela: marker via orthology, IEA based on Rela (Rno)
- rgs10 (regulator of G-protein signaling 10): marker via orthology, IEA based on Rgs10 (Rno)
- rgs4: implicated via orthology, IEA based on Rgs4 (Rno)
- rgs6: marker via orthology, IEA based on Rgs7 (Rno)
- rgs8: marker via orthology, IEA based on Rgs8 (Rno)
- rhog2: implicated via orthology, IEA based on mig-2 (Cel)
- ripk1: implicated via orthology, IEA based on Ripk1 (Rno)
- rrm1: marker via orthology, IEA based on Rrm1 (Rno)
- rtn4: marker via orthology, IEA based on Rtn4 (Rno)
- sbf1: implicated via orthology, IEA based on Sbf (Dme)
- sbf2: implicated via orthology, IEA based on Sbf (Dme)
- scamp5: implicated via orthology, IEA based on Scamp5 (Mmu)
- scn1a: implicated via orthology, IEA based on Scn1a (Rno), Scn2a (Rno), para (Dme), scn1lab (Dre); IEA based on Scn1a (Rno)
- scn2a: implicated via orthology, IEA based on para (Dme)
- scn2b: implicated via orthology, IEA based on Scn2b (Rno)
- scn3a: implicated via orthology, IEA based on Scn1a (Rno), para (Dme), scn1lab (Dre); IEA based on Scn1a (Rno)
- scn4a: implicated via orthology, IEA based on para (Dme)
- scn5a: implicated via orthology, IEA based on para (Dme)
- scn8a: implicated via orthology, IEA based on Scn8a (Mmu), para (Dme)
- shq1: implicated via orthology, IEA based on SHQ1 (Hsa)
- sirt1: marker via orthology, IEA based on SIRT1 (Hsa), Sirt1 (Rno)
- slc12a1: implicated via orthology, IEA based on Ncc69 (Dme)
- slc12a2: implicated via orthology, IEA based on Ncc69 (Dme), Slc12a2 (Rno)
- slc12a3: implicated via orthology, IEA based on Ncc69 (Dme)
- slc12a3l: implicated via orthology, IEA based on Ncc69 (Dme)
- slc12a4: implicated via orthology, IEA based on kcc (Dme)
- slc12a5: implicated via orthology, IEA based on Slc12a5 (Mmu), kcc (Dme)
- slc12a6: implicated via orthology, IEA based on kcc (Dme)
- slc13a2: implicated via orthology, IEA based on Indy (Dme)
- slc13a5 (solute carrier family 13 member 5): implicated via orthology, IEA based on Indy (Dme)
- slc1a1: implicated via orthology, IEA based on Eaat1 (Dme)
- slc1a3: implicated via orthology, IEA based on Eaat1 (Dme)
- slc1a4: implicated via orthology, IEA based on Eaat1 (Dme)
- slc1a5: implicated via orthology, IEA based on Eaat1 (Dme)
- slc1a6: implicated via orthology, IEA based on Eaat1 (Dme)
- slc1a7: implicated via orthology, IEA based on Eaat1 (Dme)
- slc24a3: implicated via orthology, IEA based on zyd (Dme)
- slc24a4: implicated via orthology, IEA based on zyd (Dme)
- slc25a4: implicated via orthology, IEA based on sesB (Dme)
- slc25a5: implicated via orthology, IEA based on sesB (Dme)
- slc31a1: implicated via orthology, IEA based on SLC31A1 (Hsa)
- slc38a1: marker via orthology, IEA based on Slc38a1 (Rno)
- slc38a2: marker via orthology, IEA based on Slc38a2 (Rno)
- slc38a3: marker via orthology, IEA based on Slc38a3 (Rno)
- slc6a1: marker via orthology, IEA based on Slc6a1 (Rno)
- slc6a11: marker via orthology, IEA based on Slc6a11 (Rno)
- slco5a1: implicated via orthology, IEA based on Oatp30B (Dme)
- smo: marker via orthology, IEA based on Smo (Rno)
- snap23: implicated via orthology, IEA based on Snap25 (Dme)
- snap25 (synaptosome associated protein 25kDa): implicated via orthology, IEA based on Snap25 (Dme)
- snip1: implicated via orthology, IEA based on SNIP1 (Hsa)
- sptan1: implicated via orthology, IEA based on SPTAN1 (Hsa)
- srebf2: marker via orthology, IEA based on Srebf2 (Rno)
- strada: implicated via orthology, IEA based on strada (Dre)
- stx1b: implicated via orthology, IEA based on stx1b (Dre)
- stxbp1: implicated via orthology, IEA based on stxbp1b (Dre)
- sv2a: implicated via orthology, IEA based on Sv2a (Rno), sv2a (Dre)
- syn2: implicated via orthology, IEA based on Syn2 (Mmu)
- syt1 (synaptotagmin 1): marker via orthology, IEA based on Syt1 (Rno)
- syt10: marker via orthology, IEA based on Syt10 (Rno)
- syt4: marker via orthology, IEA based on Syt4 (Rno)
- tacr3: marker via orthology, IEA based on Tacr3 (Rno)
- tbc1d24: implicated via orthology, IEA based on TBC1D24 (Hsa)
- tbx1: implicated via orthology, IEA based on TBX1 (Hsa)
- th: marker via orthology, IEA based on Th (Rno)
- tmtc3: implicated via orthology, IEA based on Tmtc3 (Dme)
- tnf: implicated via orthology, IEA based on TNF (Hsa) | marker via orthology, IEA based on Tnf (Rno)
- tnfrsf1a: marker via orthology, IEA based on Tnfrsf1a (Rno)
- tnik: implicated via orthology, IEA based on mig-15 (Cel)
- top1: implicated via orthology, IEA based on Top1 (Dme)
- top1.2: implicated via orthology, IEA based on Top1 (Dme)
- top1mt: implicated via orthology, IEA based on Top1 (Dme)
- tph2: marker via orthology, IEA based on Tph2 (Rno)
- trappc4: implicated via orthology, IEA based on TRAPPC4 (Hsa)
- trio: implicated via orthology, IEA based on unc-73 (Cel)
- tsc1: implicated via orthology, IEA based on TSC1 (Hsa)
- tsc2: implicated via orthology, IEA based on TSC2 (Hsa)
- ube3a: implicated via orthology, IEA based on UBE3A (Hsa), Ube3a (Dme)
- unc13a: implicated via orthology, IEA based on unc-13 (Dme)
- unc13c: implicated via orthology, IEA based on unc-13 (Dme)
- uqcrfs1: marker via orthology, IEA based on Uqcrfs1 (Rno)
- vdac1: implicated via orthology, IEA based on Vdac1 (Rno)
- vdac2: implicated via orthology, IEA based on Vdac2 (Rno)
- vip: marker via orthology, IEA based on Vip (Rno)
- vps50 (VPS50 EARP/GARPII complex subunit): implicated via orthology, IEA based on VPS50 (Hsa)
- vtn: marker via orthology, IEA based on Vtn (Rno)
- wasf1: implicated via orthology, IEA based on WASF1 (Hsa)
- wfs1: marker via orthology, IEA based on Wfs1 (Rno)
- wnt2: marker via orthology, IEA based on Wnt2 (Rno)
- wwox (WW domain containing oxidoreductase): implicated via orthology, IEA based on Wwox (Rno)
- XB5960289: implicated via orthology, IEA based on FCGR2A (Hsa)
- xrcc1: marker via orthology, IEA based on Xrcc1 (Rno)
- ywhab: implicated via orthology, IEA based on Ywhab (Rno)
- ywhaz: marker via orthology, IEA based on Ywhaz (Rno)
- zc4h2: implicated via orthology, IEA based on zc4h2 (Dre)

Disease: epilepsy
A brain disease that is characterized by the occurrance of at least two unprovoked seizures resulting from a persistent epileptogenic abnormality of the brain that is able to spontaneously generate paroxysmal activity and typically manifested by sudden brief episodes of altered or diminished consciousness, involuntary movements, or convulsions.
Identifier: DOID:1826
Synonyms: aura; auras; awakening epilepsy; convulsions; cryptogenic epilepsies; cryptogenic epilepsy
Parent terms: is a brain disease
Child terms with annotated genes: Borjeson-Forssman-Lehmann syndrome (1); electroclinical syndrome (226); Baraitser-Winter syndrome (7); salt and pepper syndrome (1); Pitt-Hopkins syndrome (5); MEHMO syndrome (1); syndromic X-linked intellectual disability Hedera type (2); Christianson syndrome (1); autosomal dominant intellectual developmental disorder 60 with seizures (1); neurodevelopmental disorder with hypotonia, stereotypic hand movements, and impaired language (1); stress-induced childhood-onset neurodegeneration with variable ataxia and seizures (2); neurodevelopmental disorder with language delay and seizures (1); polyhydramnios, megalencephaly, and symptomatic epilepsy (1); neurodevelopmental disorder with hypotonia and speech delay (1); neurodevelopmental disorder with hypotonia, language delay, and skeletal defects with or without seizures (1); Halperin-Birk syndrome (1); neurodevelopmental disorder with seizures and gingival overgrowth (1); neurodevelopmental disorder with seizures, hypotonia, and variable spasticity (1); cerebellar atrophy, developmental delay, and seizures (1); cerebellar atrophy with seizures and variable developmental delay (1); neurodevelopmental disorder with ataxia and brain abnormalities (1); neurodevelopmental disorder with seizures, spastic tetraparesis, and vision impairment (1); microcephaly, epilepsy, and diabetes syndrome (2); autosomal recessive spinocerebellar ataxia 12 (1); developmental delay and seizures with or without movement abnormalities (1); microcephaly, growth deficiency, seizures, and brain malformations (1); complex cortical dysplasia with other brain malformations 15 (1); neurodevelopmental disorder with regression, abnormal movements, loss of speech, and seizures (2); intellectual developmental disorder with autistic features and language delay, with or without seizures (2); branched-chain keto acid dehydrogenase kinase deficiency (1); pyridoxamine 5'-phosphate oxidase deficiency (1); Kohlschutter-Tonz syndrome (16); KINSSHIP syndrome (1); visual epilepsy (41); status epilepticus (134); generalized epilepsy (49); focal epilepsy (92); Myoclonic Epilepsies (56); Glycosylphosphatidylinositol Deficiency (9); Febrile Seizures (15); early-onset epilepsy (4); Epilepsy, X-linked, with or without impaired intellectual development and dysmorphic features (1)
